Organism: Mus musculus
Source: Alliance of Genome Resources disease annotations
Evidence codes: IEA electronic annotation

Associated genes (2):
- Hba-a1 (hemoglobin alpha, adult chain 1): implicated via orthology, IEA based on HBA1 (Hsa), HBA2 (Hsa)
- Hba-a2 (hemoglobin alpha, adult chain 2): implicated via orthology, IEA based on HBA1 (Hsa), HBA2 (Hsa)

Disease: familial erythrocytosis 7
A primary polycythemia characterized by high oxygen affinity hemoglobin and compensatory polycythemia that has material basis in heterozygous mutation in either the HBA2 or HBA1 gene on chromosome 16p13.3.
Identifier: DOID:0111631
Synonyms: alpha-globin type erythrocytosis; alpha-globin type polycythemia; ECYT7; ERYTHROCYTOSIS 7
Parent terms: is a primary polycythemia
